Organism: Homo sapiens
Source: miEAA, NPInter mature

microRNAs (91):
hsa-miR-100-3p, hsa-miR-105-3p, hsa-miR-106a-3p, hsa-miR-106b-3p, hsa-miR-1225-3p, hsa-miR-1236-3p, hsa-miR-1260a, hsa-miR-1260b, hsa-miR-1264, hsa-miR-130a-3p, hsa-miR-130b-3p, hsa-miR-1322, hsa-miR-141-3p, hsa-miR-142-3p, hsa-miR-145-3p, hsa-miR-148a-3p, hsa-miR-148b-3p, hsa-miR-150-3p, hsa-miR-152-3p, hsa-miR-153-3p, hsa-miR-17-3p, hsa-miR-19a-3p, hsa-miR-19b-1-5p, hsa-miR-203a-3p, hsa-miR-2053,
hsa-miR-20a-3p, hsa-miR-20b-3p, hsa-miR-21-3p, hsa-miR-2115-3p, hsa-miR-22-3p, hsa-miR-27b-3p, hsa-miR-301a-3p, hsa-miR-301b-3p, hsa-miR-302a-3p, hsa-miR-302b-3p, hsa-miR-302c-3p, hsa-miR-302d-3p, hsa-miR-302e, hsa-miR-3065-3p, hsa-miR-3138, hsa-miR-3146, hsa-miR-3165, hsa-miR-3180-3p, hsa-miR-320a-3p, hsa-miR-320b, hsa-miR-320c, hsa-miR-320d, hsa-miR-340-3p, hsa-miR-3666, hsa-miR-367-3p,
hsa-miR-372-3p, hsa-miR-373-3p, hsa-miR-376a-3p, hsa-miR-376b-3p, hsa-miR-376c-3p, hsa-miR-4255, hsa-miR-4286, hsa-miR-4295, hsa-miR-4328, hsa-miR-452-3p, hsa-miR-454-3p, hsa-miR-495-3p, hsa-miR-518a-3p, hsa-miR-5195-3p, hsa-miR-519a-3p, hsa-miR-519b-3p, hsa-miR-519c-3p, hsa-miR-519d-3p, hsa-miR-520a-3p, hsa-miR-520b-3p, hsa-miR-520c-3p, hsa-miR-520d-3p, hsa-miR-520e-3p, hsa-miR-520g-3p, hsa-miR-520h,
hsa-miR-526b-3p, hsa-miR-527, hsa-miR-532-3p, hsa-miR-548a-5p, hsa-miR-548t-5p, hsa-miR-5688, hsa-miR-573, hsa-miR-590-3p, hsa-miR-615-3p, hsa-miR-633, hsa-miR-7-1-3p, hsa-miR-7-2-3p, hsa-miR-873-5p, hsa-miR-9-3p, hsa-miR-93-3p, hsa-miR-942-5p

microRNA set: ZFYVE9
